Organism: Homo sapiens
Source: Enrichr library DisGeNET
Set type: genes associated with a disease
Resource: https://www.disgenet.org

Genes (45):
MSH2, XRCC1, BRAF, NOTCH2, PIK3C2B, DDIT3, ALB, FGF1, EWSR1, NRAS, KDM5C, EFEMP1, PCA3, TNFSF9, ERBB2, CDKN1A, ESR1, EGFR, IFNA13, PIK3CA, ZHX2, AMER1, IFNA2, CDKN2A, IFN1@,
CYP2E1, IFNA17, COL18A1, NAT14, IDH1, PTEN, RET, XRCC3, IRF2, HIPK2, RAF1, CYP1A1, IFNA1, MEN1, TP53, SLC12A9, XIST, CALCA, CDK2, AKT1

Gene list: Single tumor
